Organism: Homo sapiens
Source: Harmonizome dataset HMDB Metabolites of Enzymes
Set type: metabolite
Association: protein-metabolite associations by manual literature curation
Measurement: association by literature curation

Genes (34):
APOA1, APOA4, APOA5, APOB, APOC3, APOE, CD36, CEL, CES1, CETP, CPT1A, CPT1B, CPT2, DGAT1, DGAT2, LIPA, LIPC, LIPE, LIPF, LIPG, LPL, MGLL, MOGAT1, MOGAT2, MOGAT3,
MTTP, P4HB, PLB1, PNLIP, PNLIPRP1, PNLIPRP2, PNPLA3, PNPLA4, SLC27A1

Gene list: TG(20:2n6/18:3(9Z,12Z,15Z)/20:2n6)
Link: http://www.hmdb.ca/metabolites/HMDB53563
